Organism: Mus musculus
Source: miEAA, NPInter mature

microRNAs (1):
mmu-miR-296-5p

microRNA set: NONMMUG024097
